stress-induced homeostatically regulated protein degradation pathway
Schizosaccharomyces pombe, Gene Ontology annotations

A stress-inducible protein catabolic pathway that promotes protein quality control by accelerating the degradation of misfolded ER membrane and cytosolic proteins, as well as native proteins. The pathway starts with the activation, by stress, of the Nma111p/Ynm3p serine protease, which cleaves the stress-induced hydrophilin Roq1p, resulting in the generation of a Roq1p cleavage product that selectively interacts with Ubr1p, an E3 ubiquitin ligase. Interaction with the Ubr1p type-1 substrate binding site reprograms the substrate specificity of this ubiquitin ligase resulting in the selective proteasome-mediated degradation of misfolded and native proteins. The pathway ends with degradation of the protein by the cytoplasmic proteasome. Currently, NMA111, ROQ1, UBR1, RAD6, and CDC48 are considered to be involved in this quality control pathway.

Identifier: GO:0120174
Parent terms: is a cellular response to stress; is a response to chemical; is a proteasome-mediated ubiquitin-dependent protein catabolic process
Aspect: biological process
Evidence codes: IBA biological aspect of ancestor

Genes annotated directly (2):
- htr12 (serine protease): involved in, IBA
- htr11 (serine protease): involved in, IBA
